FFAT motif binding (GO:0033149)
Mus musculus, miEAA, GO Annotations indirect mature

microRNAs (1):
- mmu-miR-5110
